Organism: Homo sapiens
Source: Harmonizome dataset GO Molecular Function Annotations 2015
Set type: molecular function

Genes (17):
CNGA1 CNGA2 CNGA3 CNGA4 CNGB1 CNGB3 PDE10A PDE11A PDE1A PDE2A PDE5A PDE6C PDE6G PDE6H PRKG1 PRKG2 RAPGEF2

Gene list: cgmp binding
Interacting selectively and non-covalently with cGMP, the nucleotide cyclic GMP (guanosine 3',5'-cyclophosphate). (Gene Ontology, GO_0030553)
Link: http://amigo.geneontology.org/amigo/term/GO:0030553
